phosphate ion binding
Drosophila melanogaster, Gene Ontology annotations

Binding to a phosphate ion.

Identifier: GO:0042301
Parent terms: is a anion binding
Aspect: molecular function
Evidence codes: ISS sequence or structural similarity

Genes annotated directly (1):
- Nmdmc (NAD-dependent methylenetetrahydrofolate dehydrogenase): enables, ISS PMID:8485162
